Gene set: purified
Species: Homo sapiens
Database: Harmonizome dataset GeneRIF Biological Term Annotations
Set type: biological term
Association: gene-biological term associations from literature-supported statements describing functions of genes
Measurement: association by literature curation

Genes (349):
VKORC1 APOBEC3G GOPC UGDH ADAMTS5 PSENEN UCHL1 AHI1 PCNA BARD1 SLC38A2 HYAL2 PIK3CA KAT2A EFNA3 RAB6C RAE1 CRCP POLQ PDGFRA CRP TOP2B GSTP1 GYPC ABCG8
PAPPA THTPA THYN1 CRYM LMNA LRRK2 CCN1 GADD45G MYC IL13 EDNRA APEX1 HTT G6PD FARS2 TLR9 MDK TPI1 PPARG ADA LRRK1 LGALS3 NPC1 S100A13 GAD2
FLT3LG G3BP1 ABCG5 GP6 STS MYH11 DKC1 ANO1 CRISP2 DNA2 CCL21 GTF3C1 HSPB1 IL12B SLC5A5 GHSR CYBA TARBP2 RPA1 HSP90B1 MMP14 CALCA CD274 IL10 OXT
TPST1 UBE2D1 EGFR LPL CMA1 PRPF19 ZAP70 GFER CHRM1 NFE2L2 TGFBR2 HSPG2 ESR1 NGFR SULF2 GPT IL2RA MPG MBP FGB NPR3 CTSB CD14 RAP1A SAA1
APOB LRPAP1 MYD88 PSMA3 C3 CLEC7A RHOC MAPK14 TXNL4B PLCH2 ABCC3 APOC2 H6PD SPIN1 IFNL1 SERPINC1 ASB9 MSMB EFNA1 GEMIN2 CNOT7 NFKB1 C4BPB BCO1 DICER1
IL1R1 NOD2 TNFRSF4 IL17A IFNG TAX1BP1 PON3 CEP70 LETM1 CGB3 WRN SOD1 EGF ATP7B NPSA CBS PCSK7 ISL1 KCNMA1 HPSE FHOD1 PIGR REV1 PDCD1 TNFSF4
GMPR2 APCS LAMC2 FLOT1 KCNH2 VWF PRL SNCG ITGA3 SYT16 TRAF4 TRIM28 AGXT SOD2 CXCL12 CTCF CETN2 AS3MT SGTA RHD ITGA2 RALBP1 MIEF1 LSM10 MAD2L2
ZBTB7A ARFGAP1 SFTPD YAP1 OGG1 EPHA1 TOB1 GAD1 SART3 ITGB1 LALBA CFI HMGB1 SFN TBXA2R CDC6 LAMB3 TP53 FCN3 PDCD6IP ORC1 ADAM10 FGF21 RAD52 GEMIN7
FOXP3 TACSTD2 PTN TOP2A CORO2A PCSK5 BCL6 TLR2 F10 ATP1B1 HSD11B1 HBA1 ALDH1A1 VN1R1 BST2 LOXL2 CYP24A1 IFNA2 HINFP ARID1A RNF216 JAK2 TLR4 LILRA4 INS
PML F5 ERCC6 MCM2 RAD51 HVCN1 MAP3K8 EPHA2 PON1 LTB4R2 BRCA1 TFPI FCGR1A KLRD1 ITGAV LY96 TEK UGCG TLR7 CHKA POLM PPOX SUOX NOS1 TOP1
CARD11 RAC1 SMN1 CHEK2 MCM3 VTN UBTD1 MGST2 ELANE AOX1 ARG1 SERPINA1 POLB RECQL4 HYAL1 SNCA CYP19A1 ENO2 FLNA TPH2 FUCA1 CD86 AGO2 SERPINF1 MTRF1
ITGB3 LACRT APP HEBP1 NADK CPB2 APOH GDAP1 SCRN1 KEAP1 UNG PRCP F2RL1 DCN TERT CFH ITGA9 AIRE LAMA3 ASPA TPT1 CHEK1 SUPT4H1 IL7 AREG
NAGS PDIA5 NGF FGF1 CD4 ALDH2 GSR F2 CD177 TRPM1 ATR CD151 RAP2A ALG2 CD80 TPH1 PREPL TMPRSS5 TBP TNF C4B CKAP4 GFI1 MCAM PTMA
APIP PNLIPRP2 FURIN MAPK9 MGMT BMP15 PAH PGM2 SORL1 CCL2 PDGFRB GDF9 MUC5B RHEB MMP9 TF SMC2 IDO1 ACTA2 SARS1 S100A7A IL6 KMT2A EPO
